# exosomal secretion

Organism: Caenorhabditis elegans
Source: Gene Ontology annotations
Aspect: biological process
Evidence codes: IDA direct assay

The process whereby a membrane-bounded vesicle is released into the extracellular region by fusion of the limiting endosomal membrane of a multivesicular body with the plasma membrane.

Genes annotated directly (1):
- vha-5 (V-type proton ATPase 116 kDa subunit a 2): involved in, IDA (occurs in hypodermal cell) PMID:16785323

Identifier: GO:1990182
Synonyms: exosomal secretory pathway; extracellular vesicular exosome secretion; multi-vesicular body fusion with plasma membrane; secretion of exosome
Parent terms: is a exocytosis; is a establishment of vesicle localization; part of extracellular exosome biogenesis
